Therapeutic Target Database, discontinued target

Drugs by highest clinical status
Discontinued in Phase 1: Mofarotene (modulator)


Target: Mitochondrial gene transcription (MGT)
